# 5'-3' exonuclease activity

Organism: Drosophila melanogaster
Source: Gene Ontology annotations
Aspect: molecular function
Evidence codes: IBA biological aspect of ancestor; IEA electronic annotation; ISS sequence or structural similarity

Catalysis of the hydrolysis of ester linkages within nucleic acids by removing nucleotide residues from the 5' end.

Genes annotated directly (5):
- Rat1 (Rat1 5'-3' exoribonuclease): enables, ISS; IEA
- pcm (pacman): enables, IEA
- CG18809 (uncharacterized protein): enables, IEA; IBA
- Fen1 (Flap endonuclease 1): enables, IBA; IEA
- tos (tosca): enables, ISS PMID:8812111

Further genes annotated to more specific terms (6):
- Pld3 (Phospholipase D family member 3)
- Cpsf73 (Cleavage and polyadenylation specificity factor 73)
- Snm1 (Snm1)
- Gen (XPG-like endonuclease)
- Rai1 (Rat1 Interacting Protein 1)
- CG43345 (uncharacterized protein)

Identifier: GO:0008409
Parent terms: is a exonuclease activity
Child terms with annotated genes: 5'-3' RNA exonuclease activity (4); 5'-3' DNA exonuclease activity (5)
